Gene set: PMC11908325-media-2.xlsx-Table10_MR-Unnamed_2_NR3C2
Species: Homo sapiens
Database: Harmonizome dataset Rummagene Transcription Factor Associations 2026
Study: PMC11908325
Set type: transcription factor
Association: gene-transcription factor associations from automated text-mining of biomedical literature
Measurement: association by text-mining

Genes (291):
EXOC4, IKZF3, DLG2, INAVA, SEC61G, ZSWIM6, ADAMTS4, CLU, STK39, FUT9, PPIP5K1, BLNK, QPCT, MED12L, PLEC, FOXP1, CSMD1, SCN2A, MEX3C, RIMS1, MALT1, KCNIP3, TREM2, RPS6KL1, MAD1L1,
ASXL3, HDAC5, CD2AP, EPN2, SLC9A8, UNC13A, SPTSSB, MYO15A, SORL1, SIGLEC11, VANGL2, PPP1R13B, CSTPP1, VAMP4, BBX, ATXN1, SF3B1, RERE, TNIP1, PLCH2, CREB3L1, APOE, BATF, ABI3, SHARPIN,
TXK, NUCKS1, GALNT2, ADAM17, ZNF664, CHRNB1, MYT1L, NT5C2, ANKS1B, OS9, IL7R, NUF2, PCDHA1, TSPOAP1, TAOK2, ZNF823, DNAH17, CACNB2, HOMER2, TBC1D5, LMAN2L, NCK2, WDR81, ITIH1, CUL9,
SPPL2A, KANSL1, TBC1D15, STAT3, MS4A6A, CD47, ATXN7, LETM2, RHOH, PPDPF, EFNA5, CASS4, MAPK1, ALMS1, PPP1R16B, SAE1, NCF4, SPPL2B, FBRSL1, DGKI, NEGR1, TBX6, FURIN, ALG12, CD33,
SFMBT1, CALN1, SLC2A4RG, FADS2, STAG1, CHRNA5, PC, SEPTIN3, ZNF592, CTSH, MOBP, INPP5D, MAIP1, RUNX3, MAP4K4, PAK6, FAM47E-STBD1, GRB2, NEK1, PRXL2B, RGS6, SCAF11, SNX1, PLXNA4, DYRK1A,
BCL11B, ZC3HAV1, IMMP2L, SORCS3, SPG7, KLF12, ADD3, CYRIB, PACS1, GMEB1, R3HDM2, G2E3, PLXNC1, DOCK2, C9orf72, CNTN4, AKAP6, CYP7B1, SNAP91, CTNNA2, RBMS3, MERTK, FGF20, PLCG2, GPM6A,
METTL15, GALC, TNFSF14, BIN1, GABBR2, ABCA7, RBCK1, VPS45, PILRA, ADCY2, FERMT2, ERGIC1, SLC24A4, TXNRD1, BIN3, DPP4, GALNT10, ETV7, CR1, CAB39L, SPI1, PTPRT, EPS15L1, RETREG3, UNC5CL,
UBAP2, CD58, ZDHHC2, PTK2B, FKBP2, OPCML, ITGA8, KAT8, DOC2A, DCC, PCCB, LINC02210-CRHR1, C5orf24, CRLS1, TCF4, TMEM106B, WDR12, TMEM175, ESPN, RTN4RL1, APH1B, SLC25A17, AFF1, GPNMB, PLCL1,
NLRC5, APP, CHST12, PUS10, SRPK2, SETD1A, SCIMP, RBM26, STARD9, VMP1, ADO, ITPKB, LCORL, LILRB2, MAP7D1, SLC4A4, IL34, GATAD2A, MIPOL1, EPHA1, ANK3, NOD2, CTNND1, MCCC1, RASGEF1C,
FCGR2A, GRN, SSBP2, CNOT1, HS3ST5, CUL4A, FYN, ERBB4, KCNG2, BRIP1, PCGF3, SNORC, SYNE1, CD19, COX7C, TRANK1, GRAMD1B, ARHGAP44, PHGDH, AP3B2, EPDR1, ECHDC3, JAZF1, GBF1, MINDY2,
MTHFR, MPHOSPH9, IQANK1, TSPAN14, CAMK2D, HIP1R, BST1, RPL13, SLCO6A1, CACNA1C, ACTR1B, OSBPL2, SH3GL2, IRF3, PICALM, KCNB1, SYT17, PLEKHA1, ELOVL7, ADAM10, PAM, CLCN3, SPDYE3, MAF, PCDH7,
CUL3, ERBB2, UMAD1, TNIP3, IQCK, WFDC12, TPCN1, CACNA1I, PRDM7, PSMD6, GCH1, MYBPC3, CIMAP1B, ICA1, TIMMDC1, PRKD3
